ZNF417 (zinc finger protein 417)
Homo sapiens, ChEA3, Enrichr query co-occurrence library

Content: the 300 genes that most often appear with the factor in gene lists submitted for enrichment analysis

Co-occurring genes (299):
ZNF587 EGR1 NCOA3 ZNF264 ZNF91 ZNF611 ZNF551 ZNF776 PDPK1 LCOR ZNF28 ZNF320 CHD6 ZNF117 HHAT ZNF100 MDM4 AURKB ZNF701 ZNF234 ZNF493 TP53INP1 CXCL10 ZNF772 POLR1G
FGFR1 ATM SRCAP ZNF566 ZNF431 PXDN ZNF841 CHD9 ZNF606 ZNF460 ZFP14 NFAT5 ZNF573 SLC12A6 ANKRD36 ZNF141 ZNF780B HOOK2 ZNF814 TNRC6B BPTF ZNF708 ZNF256 ZNF224 ZNF507
ZNF675 ZNF329 ZNF83 POLR1B ZNF160 TET2 ZNF468 ZNF440 ZNF621 KMT2C ZNF808 SERPINB8 HOOK3 ZNF585B ZNF773 VPS13C ZNF594 RBM12B CEMIP2 ZNF714 ZNF552 MDM2 ZNF528 ZNF805 PDE4DIP
ZNF8 ZNF260 KMT2A ZNF737 ZNF543 ZNF626 ZNF549 ZBTB37 THBS1 TET3 AKAP12 EFNA2 FZD9 ZNF429 CDKN1A AKAP11 N4BP2 NR2C2 SMG1 ZNF121 ZNF875 FEM1C ZNF529 PHC3 BCLAF1
SLC35E2A PPP1R12B ZNF432 ZNF845 USP37 ATF7IP ZNF780A ZNF253 ZNF211 ZNF813 AHR RICTOR LPP UBXN7 ZC3HAV1L ZKSCAN8 ZNF550 ZNF136 ZNF570 ZNF682 CPA4 CADPS2 SYTL2 BRWD1 ZNF567
LRIG1 HOOK1 MYC RNF213 ZNF107 ZNF221 ZNF345 ZMYM1 DLEC1 ZNF678 ZNF426 ZNF681 PRDM2 IGF1R DAAM1 ZNF180 ZNF618 ZNF302 ZNF37A ZMYM2 PRRC2B TRAF3 ARID1A SHPRH KIF27
CBX5 SENP7 ZNF548 ZNF700 ZNF644 CLMN PRKCSH MELTF EP300 ZNF669 ZNF397 ZNF17 ZNF836 ZNF587B ZFHX3 NBPF10 GK5 CCNT2 FGD6 FOS SMIM29 ZNF749 ZFP30 RAD54L2 GNPDA1
NHLRC2 ZNF419 ZNF627 ZNF880 ZNF347 ZKSCAN1 INSR XIAP ZNF418 YOD1 POGZ MYO5C ATRX POPDC1 GCC2 ZFP62 REL PTAR1 ZNF33A RESF1 ZNF254 IFI44L ZNF443 ZNF430 JARID2
POU2F1 PIGU NR3C2 DDX17 ZNF544 ZNF292 MLF2 XRN1 GNL3L ZNF416 ZNF43 UGGT1 KNTC1 DMTF1 AAK1 PDE4D ZNF546 ZNF557 ZNF506 KDM6B MUC20 GTF2I UBN2 ATP7A HELZ
PTPN18 ZNF331 SYNE2 TNS1 BHLHE40 NRP1 HYAL1 SLC9A7 BRWD3 REV3L ARRDC3 ZNF586 ZNF577 CARD8 PLPPR3 GDF15 ZBTB34 INSL6 TXNIP BCL9 TGOLN2 TRANK1 APAF1 TAOK1 DICER1
ZNF350 ZNF195 ARHGEF12 DST TTC21B NOTCH1 ZMAT3 AFF1 WNK1 CCND1 PHIP SLFN5 RRM2 NSD1 ALG10B ZNF227 ZNF615 NBPF1 PDPR ZNF217 ZNF555 ZNF568 ZNF680 ZNF101 ZNF765
CBFA2T2 SCAI KNL1 ZBTB40 CHEK2 ALMS1 DPY19L3 MSI2 PGF ZNF33B ZNF652 ARHGAP42 ZNF85 ELK4 SLC2A3 ITPR1 MON2 SOX4 IER3 ZNF585A ZNF441 ZNF614 BAZ2B MGAM
